internal peptidyl-lysine acetylation
Homo sapiens, Gene Ontology annotations

The addition of an acetyl group to a non-terminal lysine residue in a protein.

Identifier: GO:0018393
Parent terms: is a internal protein amino acid acetylation; is a peptidyl-lysine acetylation
Child terms with annotated genes: peptidyl-lysine N6-acetylation (2); alpha-tubulin acetylation (1)
Aspect: biological process
Evidence codes: IDA direct assay

Genes annotated directly (5):
- BAG6 (BAG cochaperone 6): involved in, IDA PMID:17403783
- EP300 (EP300 lysine acetyltransferase): involved in, IDA PMID:17403783
- KAT7 (lysine acetyltransferase 7): involved in, IDA PMID:26221039
- KAT2A (lysine acetyltransferase 2A): involved in, IDA PMID:29174768
- KAT2B (lysine acetyltransferase 2B): involved in, IDA PMID:23932781; IDA PMID:29174768

Further genes annotated to more specific terms (3):
NAT8 NAT8B ATAT1
